Metallothionein, vertebrate
Homo sapiens, Harmonizome dataset InterPro Predicted Protein Domain Annotations

Link: https://www.ebi.ac.uk/interpro/entry/IPR000006
Set type: protein domain
Association: protein-protein domain associations by sequence similarity to domain signatures
Measurement: association by computational motif search

Genes (12):
MT1A MT1B MT1E MT1F MT1G MT1H MT1HL1 MT1M MT1X MT2A MT3 MT4
